ruffle
Homo sapiens, Harmonizome dataset GeneRIF Biological Term Annotations

Projection at the leading edge of a crawling cell; the protrusions are supported by a microfilament meshwork. (Gene Ontology, GO_0001726)

Set type: biological term
Association: gene-biological term associations from literature-supported statements describing functions of genes
Measurement: association by literature curation

Genes (7):
MET, CYTH2, ACTR2, INPP5K, SH3YL1, ARRB1, CASR
